autosomal dominant intellectual developmental disorder 75
Mus musculus, Alliance of Genome Resources disease annotations

An autosomal dominant intellectual developmental disorder that has material basis in heterozygous mutation in the DHX9 gene on chromosome 1q25.

Identifier: DOID:0061048
Synonyms: DHX9-RELATED DISORDER; MRD75
Parent terms: is a autosomal dominant intellectual developmental disorder
Evidence codes: IEA electronic annotation

Associated genes (1):
- Dhx9 (DExH-box helicase 9): implicated via orthology, IEA based on DHX9 (Hsa)
